# abnormally decreased number of cell

Organism: Xenopus laevis
Source: Xenbase phenotype annotations

The presence of a reduced number of cell.

Genes whose perturbation gives this phenotype (1):
- cdknx.L (cyclin-dependent kinase inhibitor xic1 L homeolog): mRNA injection PMID:20539739

Identifier: XPO:0131180
Synonyms: Reduced number of cell
